positive regulation of alpha-beta T cell differentiation
Macaca mulatta, Gene Ontology annotations

Any process that activates or increases the frequency, rate or extent of alpha-beta T cell differentiation.

Identifier: GO:0046638
Synonyms: positive regulation of alpha-beta T lymphocyte differentiation; positive regulation of alpha-beta T-cell differentiation; positive regulation of alpha-beta T-lymphocyte differentiation; up regulation of alpha-beta T cell differentiation; up-regulation of alpha-beta T cell differentiation; upregulation of alpha-beta T cell differentiation
Parent terms: is a positive regulation of T cell differentiation; is a positive regulation of alpha-beta T cell activation; is a regulation of alpha-beta T cell differentiation
Regulates: positively regulates alpha-beta T cell differentiation
Child terms with annotated genes: positive regulation of CD4-positive, alpha-beta T cell differentiation (18); positive regulation of CD8-positive, alpha-beta T cell differentiation (3); positive regulation of NK T cell differentiation (1)
Aspect: biological process
Evidence codes: IEA electronic annotation

Genes annotated directly: involved in, IEA (5):
NKAP GLI3 IHH SHH RHOA

Further genes annotated to more specific terms (21):
- EP300 (E1A binding protein p300)
- ZBTB16 (zinc finger and BTB domain containing 16)
- PRKCZ (protein kinase C zeta)
- ANXA1 (annexin A1)
- SOCS5 (suppressor of cytokine signaling 5)
- MALT1 (MALT1 paracaspase)
- RUNX3 (RUNX family transcription factor 3)
- MAMU-DRA (major histocompatibility complex, class II, DR alpha)
- AP3B1 (adaptor related protein complex 3 subunit beta 1)
- NLRP3 (NLR family pyrin domain containing 3)
- OPA1 (OPA1 mitochondrial dynamin like GTPase)
- IL18 (interleukin 18)
- KLHL25 (kelch like family member 25)
- ZBTB7B (zinc finger and BTB domain containing 7B)
- NXPE3 (neurexophilin and PC-esterase domain family member 3)
- NCKAP1L (NCK associated protein 1 like)
- RARA (retinoic acid receptor alpha)
- SOCS1 (suppressor of cytokine signaling 1)
- IL23A (interleukin 23 subunit alpha)
- BRD2 (bromodomain containing 2)
- CBFB (core-binding factor subunit beta)
